Cell cycling cells, Vascularized and functional brain organoid
Homo sapiens, singleCellBase

Papers: Vascularized Human cortical organoids (vOrganoids) model cortical development in vivo
Tissue: Vascularized and functional brain organoid

Markers, PMID 32401820 (4):
CENPF HMGB2 MKI67 TOP2A
